Organism: Rattus norvegicus
Source: Rat Genome Database disease ontology annotations
Evidence codes: ISO sequence orthology

Genes annotated directly (1):
- Idh2 (isocitrate dehydrogenase (NADP(+)) 2): ISO from OMIM; ISO from ClinVar PMID:16199547

Disease: D-2-hydroxyglutaric aciduria 2
A D-2-hydroxyglutaric aciduria that has material basis in heterozygous mutation in IDH2 on 15q26.1.
Identifier: DOID:0111352
Synonyms: D2HGA2; IDH2-RELATED CONDITION
Parent terms: is a D-2-hydroxyglutaric aciduria; is a autosomal dominant disease
